Compound: compound 20 [PMID: 35584373]
Species: Homo sapiens
Database: Probes & Drugs

Targets (6):
- KCNH2 (potassium voltage-gated channel subfamily H member 2): cellular pActivity 5.21
- GABRA5 (gamma-aminobutyric acid type A receptor subunit alpha5): allosteric modulator; biochemical pActivity 8.39
- GABRB3 (gamma-aminobutyric acid type A receptor subunit beta3): biochemical pActivity 8.39
- GABRG2 (gamma-aminobutyric acid type A receptor subunit gamma2): biochemical pActivity 8.39
- CYP2C19 (cytochrome P450 family 2 subfamily C member 19): biochemical pActivity 4.84
- CYP2B6 (cytochrome P450 family 2 subfamily B member 6): biochemical pActivity 4.68
